Organism: Homo sapiens
Source: Enrichr library PheWeb 2019
Set type: genes mapped to variants associated with a trait
Resource: http://pheweb.sph.umich.edu/

Genes (18):
- ACSM3 (acyl-CoA synthetase medium chain family member 3)
- SYT4 (synaptotagmin 4)
- ZNF143 (zinc finger protein 143)
- WDR89 (WD repeat domain 89)
- ACSM2B (acyl-CoA synthetase medium chain family member 2B)
- FGF1 (fibroblast growth factor 1)
- LMX1A (LIM homeobox transcription factor 1 alpha)
- SSPN (sarcospan)
- SLC2A8 (solute carrier family 2 member 8)
- TMEM108 (transmembrane protein 108)
- ARHGEF16 (Rho guanine nucleotide exchange factor 16)
- DNAH5 (dynein axonemal heavy chain 5)
- CDH4 (cadherin 4)
- ACSM1 (acyl-CoA synthetase medium chain family member 1)
- MCPH1 (microcephalin 1)
- ZNF79 (zinc finger protein 79)
- ADRA1A (adrenoceptor alpha 1A)
- CMC1 (C-X9-C motif containing 1)

Set: Acute osteomyelitis
